# kynurenine 3-monooxygenase activity

Organism: Rattus norvegicus
Source: Gene Ontology annotations
Aspect: molecular function
Evidence codes: IBA biological aspect of ancestor; IDA direct assay; IEA electronic annotation; ISO sequence orthology

Catalysis of the reaction: L-kynurenine + H+ + NADPH + O2 = 3-hydroxy-L-kynurenine + H2O + NADP+.

Genes annotated directly (1):
- Kmo (kynurenine 3-monooxygenase): enables, IDA PMID:1332540; IDA PMID:23690293; IDA PMID:26752518; IDA PMID:6259288; 4 more

Identifier: GO:0004502
Synonyms: kynurenine 3-hydroxylase activity
Parent terms: is a oxidoreductase activity, acting on paired donors, with incorporation or reduction of molecular oxygen, NAD(P)H as one donor, and incorporation of one atom of oxygen
